# elastic fiber (GO:0071953)

Organism: Mus musculus
Source: miEAA, GO Annotations indirect mature

microRNAs (6):
mmu-miR-497a-5p, mmu-miR-1894-5p, mmu-miR-3473c, mmu-miR-29a-3p, mmu-miR-29b-3p, mmu-miR-15a-5p
